PMC6940020-elife-50616-supp2.xlsx-Table 8-Table 8 Knock-down Of The 13 Candidate Genes In Mouse SCLC Cells
Homo sapiens, Enrichr library Rummagene signatures

Study: PMC6940020
Set type: gene sets mined from supplementary tables of open-access papers
Resource: https://rummagene.com/

Labelled down (13):
- DCX (doublecortin)
- DCC (DCC netrin 1 receptor)
- RELN (reelin)
- VLDLR (very low density lipoprotein receptor)
- MAP1B (microtubule associated protein 1B)
- CXCR4 (C-X-C motif chemokine receptor 4)
- LRP8 (LDL receptor related protein 8)
- FSCN1 (fascin actin-bundling protein 1)
- DCLK1 (doublecortin like kinase 1)
- DBN1 (drebrin 1)
- TIAM1 (TIAM Rac1 associated GEF 1)
- GAP43 (growth associated protein 43)
- FEZ1 (fasciculation and elongation protein zeta 1)
